Organism: Mus musculus
Source: MSigDB 2026.2.Mm, GO biological process

Members (19):
- Sgms2 (sphingomyelin synthase 2)
- Abca8b (ATP-binding cassette, sub-family A member 8b)
- Kdsr (3-ketodihydrosphingosine reductase)
- Samd8 (sterile alpha motif domain containing 8)
- Cers1 (ceramide synthase 1)
- Abca8a (ATP-binding cassette, sub-family A member 8a)
- Degs1 (delta 4-desaturase, sphingolipid 1)
- Gm6993 (predicted gene 6993)
- Degs1l (delta 4-desaturase, sphingolipid 1 like)
- Sptlc1 (serine palmitoyltransferase, long chain base subunit 1)
- Osbp (oxysterol binding protein)
- Sptlc2 (serine palmitoyltransferase, long chain base subunit 2)
- Pemt (phosphatidylethanolamine N-methyltransferase)
- Sptssa (serine palmitoyltransferase, small subunit A)
- Cers5 (ceramide synthase 5)
- Cert1 (ceramide transporter 1)
- Cers4 (ceramide synthase 4)
- Sgms1 (sphingomyelin synthase 1)
- Vapa (vesicle-associated membrane protein, associated protein A)

Gene set: GOBP_SPHINGOMYELIN_BIOSYNTHETIC_PROCESS
sphingomyelin biosynthetic process
Exact source: GO:0006686
